# cytoskeleton morphology: abnormal

Organism: Saccharomyces cerevisiae S288C
Source: Saccharomyces Genome Database phenotype annotations

The size, shape, or appearance of the cytoskeleton.

Genes whose perturbation gives this phenotype (40):
- AUR1 (inositol phosphorylceramide synthase): repressible, classical genetics, microtubule morphology altered; observe the disassembly of intranuclear and cytoplasmic microtubules PMID:8668135
- CCT2 (chaperonin-containing T-complex subunit CCT2): conditional, homozygous diploid, reduced temperature (14°C), severe microtubule assembly defect; ~50% of cells lack detectable microtubules, and half possess a s PMID:7916460
- BNI1 (formin BNI1): null, classical genetics, alpha-factor, percentage of cells with cytoplasmic microtubules (MTs) in a bundle extending from the nucleus to th PMID:10085294; null, classical genetics, increased septin ring diameter in round mutants, much larger than expected based on increased cell v PMID:32528053; null, classical genetics, majority of F-actin cables do not polarize towards the bud in contrast to wt where calbe polarizatio PMID:41039155
- TUB2 (beta-tubulin): null, heterozygous diploid, hemizygous diploid has shorter astral microtubules than the wt; decreased polymerization rate PMID:36719400; overexpression, homozygous diploid, frequency of cells containing astral microtubules steadily decreases as the level of overexpression  PMID:36719400
- PAC2 (Pac2p): null, classical genetics, reduced temperature (11°C), disassembled microtubules PMID:9215891
- CDC42 (Rho family GTPase CDC42): null, heterozygous diploid, 51% of cells have defects in septin ring morphology, including septin rings that are stable and free PMID:32528053
- SPC97 (gamma-tubulin-complex subunit SPC97): overexpression, classical genetics, elongated cytoplasmic microtubules PMID:18617996
- ATG11 (autophagy protein ATG11): null, classical genetics, significantly elevated frequency of astral microtubule (aMT) catastrophe, including increased catast PMID:40173187
- BUD4 (Bud4p): overexpression, classical genetics, cells assemble extra septin rings or arcs PMID:23345395
- SPT20 (Spt20p): null, classical genetics, increased ring diameter relative to wt PMID:32528053
- SYP1 (Syp1p): null, classical genetics, reduction in thick 40-280 nm septin bundles and an increase in sparsely distributed 8-32 nm septin f PMID:36476870
- BEM2 (GTPase-activating protein BEM2): null, classical genetics, 53% increase in septin ring diameters, after accounting for increased cell volume PMID:32528053
- CNM67 (Cnm67p): null, homozygous diploid, spindle microtubules frequently restricted to the mother cell without penetrating the bud neck PMID:9571234
- SPC98 (Spc98p): overexpression, classical genetics, >95% of large-budded cells have elongated cytoplasmic microtubules PMID:8670895; null, heterozygous diploid, altered length distribution of spindle microtubules (MTs) during anaphase; decrease in kinetochore M PMID:23825022
- CCT3 (chaperonin-containing T-complex subunit CCT3): conditional, homozygous diploid, reduced temperature (14°C), microtubule assembly defect; cells possess short microtubule fibers that originate from a single poi PMID:7916460
- OCH1 (initiation-specific alpha-1,6-mannosyltransferase): null, classical genetics, increased septin ring diameter in round mutants, much larger than expected based on increased cell v PMID:32528053
- NUD1 (Nud1p): conditional, classical genetics, elevated temperature (37°C), detached astral microtubules in anaphase cells PMID:23579499
- BIM1 (microtubule-binding protein BIM1): repressible, classical genetics, longer astral microtubules (4.28±1.2 μm) than in wt cells (2.05±0.72 μm) PMID:36884292
- KAR4 (Kar4p): reduction of function, classical genetics, abnormal microtubule morphology PMID:8051211
- YPT1 (Rab family GTPase YPT1): conditional, classical genetics, reduced temperature (14°C), microtubules (MTs) are aberrant; MTs are long and thick, and extend outside of the region of nuclear PMID:3302675; repressible, classical genetics PMID:3094963
- TUB1 (alpha-tubulin TUB1): null, heterozygous diploid, hemizygous diploid has shorter astral microtubules (MTs) than the wt; some MTs reach long lengths; d PMID:36719400
- CDC40 (Cdc40p): conditional, homozygous diploid, elevated temperature (36°C), cells contain a short spindle with small dots of beta-tubulin at 1 hr; mitotic spindle disappears an PMID:7753021
- KIP2 (Kip2p): null, classical genetics PMID:9693366; null, classical genetics, preanaphase, 15% of cells form detectable astral microtubules (MTs) compared to 100% of wt cells; detectable MTs  PMID:37093124; reduction of function, classical genetics, preanaphase, astral microtubules (MTs) are substantially shorter (0.4 ± 0.1 μm) relative to wt cells (2.1 ± 0.1 μ PMID:37093124; 3 more
- USO1 (Uso1p): conditional, classical genetics, elevated temperature (37°C), abnormal microtubule morphology and orientation PMID:2010462
- SPC110 (Spc110p): overexpression, classical genetics, disorganized microtubules (MTs), with non-uniform signal along the mitotic spindle; instances where  PMID:32374651
- SMC5 (DNA repair ATPase SMC5): conditional, classical genetics, reduced temperature (18°C) | alpha factor block release, significant proportion of synchronized mitotic cells display aberrant or defective microtubule morph PMID:25135640
- SIW14 (putative tyrosine protein phosphatase SIW14): null, classical genetics, stationary phase, abnormal clumps of the septin Cdc11p, rather than the normal ring structure at the bud neck PMID:15020461
- WHI5 (transcriptional repressor WHI5): overexpression, classical genetics, pronounced increase in septin ring diameter, while wt cells still maintain volume dependence of ring PMID:32528053
- MPS3 (Mps3p): conditional, classical genetics, elevated temperature (37°C), aberrant microtubule organization; significant percentage of mutant cells contain a focus of MT stai PMID:12493774
- BRR6 (Brr6p): conditional, classical genetics, elevated temperature (37°C), increase in the number of cytoplasmic microtubules (MTs) formed at the mother SPB; increased length  PMID:34549174
- TCP1 (chaperonin-containing T-complex alpha subunit TCP1): conditional, classical genetics, reduced temperature (15°C), abnormal microtubule (MT) structures; 5-10% contain more extensive, frayed, and extended MT structur PMID:1901944; conditional, classical genetics, reduced temperature (15°C), abnormal microtubule (MT) organization; abnormally positioned (random), frayed and fanned MTs PMID:7865875; conditional, classical genetics, elevated temperature (37°C), abnormal microtubules (MTs) with intensely staining spindles; MTs positioned at random PMID:7865875; 1 more
- SHE1 (She1p): null, classical genetics, 0.7% of cytoplasmic microtubules detach from the spindle pole body in asynchronously growing cells,  PMID:22535527
- KIP3 (tubulin-dependent ATPase KIP3): null, classical genetics PMID:9693366; null, classical genetics, excessive growth of astral microtubules at the cortex, altering the position of the SPB PMID:22608510
- BIK1 (Bik1p): null, homozygous diploid, reduced temperature (14°C) | alpha-factor block release, cytoplasmic microtubules are absent or abnormally short in cells with nascent buds, budded cells and PMID:2277073; repressible, classical genetics, short cytoplasmic microtubules PMID:36884292
- PEA2 (Pea2p): null, classical genetics, alpha-factor, decreased number of cells with cytoplasmic microtubules (MTs) in a bundle extending from the nucleus PMID:10085294
- BUD6 (formin-mediated actin nucleation enhancer): unspecified, classical genetics, duration of astral microtubule (aMT) contacts with the cortex, and aMT dynamics are decreased PMID:22608510; null, classical genetics, increased septin ring diameter in the null mutant that is rounder (less elongated) and larger (cell  PMID:41039155
- KAR9 (Kar9p): null, classical genetics, alpha-factor, percentage of cells with cytoplasmic microtubules (MTs) in a bundle that extends from the nucleus to PMID:10085294; reduction of function, classical genetics, abnormal microtubule morphology PMID:8051211
- SPA2 (Spa2p): null, classical genetics, alpha-factor, percentage of cells with cytoplasmic microtubules (MTs) in a bundle extending from the nucleus to th PMID:10085294; null, classical genetics, increased septin ring diameter in the null mutant that is rounder (less elongated) and larger (cell  PMID:41039155
- STU2 (Stu2p): repressible, classical genetics, reduced number and less dynamic cytoplasmic microtubules (MTs) in both G1 phase and pre-anaphase cel PMID:11553724
- SPC72 (gamma-tubulin complex subunit SPC72): conditional, classical genetics, elevated temperature (37°C) | alpha-factor block release, strongly reduced cytoplasmic microtubule arrays; 29% of cells are anucleate and lack any MTs PMID:9670012; overexpression, classical genetics, increased formation of cytoplasmic microtubules PMID:9670012; overexpression, classical genetics, large reduction in cytoplasmic microtubules, while nuclear MTs appear normal PMID:9670012; 3 more

Further genes annotated to more specific terms (1):
NPA3

Child terms with annotated genes: cytoskeleton morphology: abnormal (benomyl) (1); cytoskeleton morphology: abnormal (forchlorfenuron) (1)
